microRNA set: histone H2B conserved C-terminal lysine deubiquitination (GO:0035616)
Species: Mus musculus
Database: miEAA, GO Annotations indirect mature

microRNAs (2):
mmu-miR-136-5p mmu-miR-541-5p
